# TCMDC-125543

Organism: Homo sapiens
Source: DGIdb

Targets (7):
- BAZ2B (bromodomain adjacent to zinc finger domain 2B): DTC
- CASP3 (caspase 3): DTC
- NPSR1 (neuropeptide S receptor 1): DTC
- OPRK1 (opioid receptor kappa 1): DTC
- SENP6 (SUMO specific peptidase 6): DTC
- SENP7 (SUMO specific peptidase 7): DTC
- TP53 (tumor protein p53): DTC
